negative regulation of cytosolic calcium ion concentration
Sus scrofa, Gene Ontology annotations

Any process that decreases the concentration of calcium ions in the cytosol.

Identifier: GO:0051481
Synonyms: cytosolic calcium ion concentration reduction; reduction of calcium ion concentration in cytosol; reduction of cytosolic calcium ion concentration
Parent terms: is a regulation of biological quality
Child terms with annotated genes: negative regulation of calcium ion transport into cytosol (1)
Aspect: biological process
Evidence codes: ISS sequence or structural similarity

Genes annotated directly (2):
- ATP2B1 (ATPase plasma membrane Ca2+ transporting 1): involved in, ISS
- OPRM1 (opioid receptor mu 1): involved in, ISS

Further genes annotated to more specific terms (1):
EPO
